# good syndrome

Organism: Homo sapiens
Source: Harmonizome dataset DISEASES Text-mining Gene-Disease Association Evidence Scores
Set type: disease
Association: gene-disease associations from automated text-mining of biomedical literature
Measurement: association by text-mining

An agammaglobulinemia that is a condition where there is co-occurrence of deficient cell-mediated immunity and benign thymoma. (Human Disease Ontology, DOID_0060028)

Genes (43):
- EPHB6 (EPH receptor B6)
- TRHDE (thyrotropin releasing hormone degrading enzyme)
- C1orf174 (chromosome 1 open reading frame 174)
- EFNB3 (ephrin B3)
- STX11 (syntaxin 11)
- PCDH8 (protocadherin 8)
- EPHA2 (EPH receptor A2)
- SCRT1 (scratch family transcriptional repressor 1)
- SEL1L (SEL1L adaptor subunit of SYVN1 ubiquitin ligase)
- PPP5C (protein phosphatase 5 catalytic subunit)
- PPP2CB (protein phosphatase 2 catalytic subunit beta)
- PPP6C (protein phosphatase 6 catalytic subunit)
- PPP1CB (protein phosphatase 1 catalytic subunit beta)
- UNC13D (unc-13 homolog D)
- PPP3CC (protein phosphatase 3 catalytic subunit gamma)
- PPP3CB (protein phosphatase 3 catalytic subunit beta)
- PPP1CC (protein phosphatase 1 catalytic subunit gamma)
- PPP3CA (protein phosphatase 3 catalytic subunit alpha)
- PPEF1 (protein phosphatase with EF-hand domain 1)
- PROK2 (prokineticin 2)
- PPP1CA (protein phosphatase 1 catalytic subunit alpha)
- PPP4C (protein phosphatase 4 catalytic subunit)
- PPP2CA (protein phosphatase 2 catalytic subunit alpha)
- EFNB2 (ephrin B2)
- CD40LG (CD40 ligand)
- FCER2 (Fc epsilon receptor II)
- SGCD (sarcoglycan delta)
- NUMBL (NUMB like endocytic adaptor protein)
- SERPIND1 (serpin family D member 1)
- ASPSCR1 (ASPSCR1 tether for SLC2A4, UBX domain containing)
- EML4 (EMAP like 4)
- CD4 (CD4 molecule)
- SLC5A7 (solute carrier family 5 member 7)
- NRG1 (neuregulin 1)
- BTK (Bruton tyrosine kinase)
- CD19 (CD19 molecule)
- EGR1 (early growth response 1)
- AIRE (autoimmune regulator)
- TP53 (tumor protein p53)
- MYCN (MYCN proto-oncogene, bHLH transcription factor)
- CALM3 (calmodulin 3)
- CALM2 (calmodulin 2)
- CALM1 (calmodulin 1)
